# SP6

Organism: Homo sapiens
Source: Enrichr library Enrichr Submissions TF-Gene Coocurrence
Set type: genes that most often occur with a transcription factor in gene lists submitted by users
Resource: http://amp.pharm.mssm.edu/Enrichr

Genes (299):
GATA6, CDKN2B, PPL, GJB2, DUSP5, MSX1, SOX9, FHDC1, NR4A1, ID3, CHAC1, ESRP1, SFN, BMP7, VDR, ACTA2, HOOK2, HSPA2, PCDHB16, CYP1B1, OSER1, KCTD11, LAMC2, FGFR1, SERPINB8,
GPRC5A, HAS2, PGF, NTN1, IGFBP4, COL2A1, PLAU, LYPD3, NUPR1, FST, OVOL1, NOTUM, GATA2, HMOX1, MYCL, PHLDA1, EFNA2, DLC1, TWIST1, ELF3, TPM1, ANO1, CDH3, RUNX1, MSX2,
CRABP2, GALNT6, HSPB8, WNT4, FZD9, RGS16, SLC7A5, SMIM29, HBEGF, ICAM1, NRARP, CDH1, CHEK2, MMP2, DPYSL2, F3, FOS, MYC, ITGA3, PRG2, LGALS12, SLCO4A1, EGLN3, SGK3, TNFAIP3,
ALDH1A3, GDF15, ASS1, TACSTD2, DDIT4, VSIG2, CEBPA, PXDN, IRX3, BTG2, NCOA3, DDR1, LGALSL, COL1A1, FLRT2, NDRG1, ID1, INHBA, SIX1, PLAUR, NR4A2, PITX2, AQP3, CCN2, STC2,
PCDH1, CHD6, GRB7, ADGRG1, NFE2L3, LCP1, PTGS2, FGFR2, IRF6, GJA1, EDN1, SEMA3B, CDCP1, BCAM, TXNIP, PLK3, MPZL2, PERP, CACNA1A, FOXC1, MT2A, MMP9, CDKN1A, LAMB3, BAMBI,
ARC, LEF1, TGFBI, G0S2, NGFR, EPAS1, KRT80, EGFR, SPINT1, MDK, PRSS8, COL5A1, MFSD2A, ITGB4, KRT8, SPHK1, SPP1, PTP4A3, HEY1, EGR1, WNT5A, THBD, SLC7A11, KRT23, ERRFI1,
FN1, LFNG, EMP1, JUN, SMAD6, PDGFB, CCND1, CELSR1, CYP26B1, KRT19, TBX2, DUSP4, IGFBP6, MDFI, NES, PAEP, TENT5B, CSTB, CLDN4, SOCS3, FLNC, BARX2, BHLHE40, MME, KRT7,
IRX5, SFRP2, FGFR3, PODXL, LIF, DDR2, KLF4, CPM, PITX1, NKD1, SERPINE2, FOSB, SDC4, GRHL3, TRIM29, TNC, CAVIN1, HES1, ARL4D, TGFB2, DUSP6, CLDN7, BCAT1, NEURL1, CREB3L1,
SNAI1, MELTF, DKK1, HOOK1, HTRA1, LYPD6B, MAFF, IGF2, AURKB, NPR3, PKP3, SLC16A3, CPA4, AHNAK, LOXL2, GJB3, MRTFA, CTHRC1, SDC1, HOXB9, IER3, BMP4, ETV4, EPN3, TFAP2A,
BMP2, TGM2, EPHB3, C1QTNF1, CCN1, TBX3, EFNA1, KCNK6, KLF5, METRNL, MAFB, EGR2, CEBPD, NECTIN4, PHLDA2, DLX3, GPRC5C, IGFBP5, APCDD1, MRC2, CDKN1C, MYH14, FADS1, SGK1, IGFBP3,
TINAGL1, NRP2, CA2, UNC5B, LTBP2, ANK1, LAMA3, PRDM1, JUNB, ADRB2, WNT9A, RASD1, TGFA, THBS1, LRIG1, FOXQ1, HHAT, CRLF1, PLK2, HOPX, LIPG, SLC40A1, NT5E, DUSP2, WNT7B,
ANKRD1, ESPN, EPHA2, DSP, TFAP2C, GADD45A, CXCL10, SERPINE1, GADD45B, EGR3, ATF3, KRT18, MGLL, KRT17, MLF2, SEMA7A, FOSL1, ST14, ADM, PTGES, DHRS3, GATA3, LAD1, PMAIP1
